Set: TBP_MEL cell line_mm9_1
Species: Mus musculus (genes given as human orthologs)
Database: Harmonizome dataset ENCODE Transcription Factor Binding Site Profiles
Set type: transcription factor binding site profile
Association: gene-transcription factor binding site profile associations by binding of transcription factor near transcription start site of gene in cell line
Measurement: transcription factor DNA-binding by ChIP-seq

Genes (2164):
DHX9, C9orf40, COPB1, CCSAP, CFAP210, CDK8, DERL2, ARL1, CEP131, ABCC10, APC, DNM2, BRD1, ADSS2, CD74, ATL1, DYM, CLN5, ANKRA2, CIRSR, C1QTNF1, BST2, DDX23, BMAL1, CLEC10A,
CCNG1, BRMS1L, ARID1B, C2CD5, CBR1, CEP128, CD274, ADAM15, B4GALNT2, CDC26, ALKBH8, ACTN4, DAPK3, ANP32A, ALS2, C11orf71, APBB3, BCKDK, CCT6A, DHRS7, ABHD17B, AKAP7, CAND1, CEP63, DUSP6,
BCL3, DNLZ, ANKRD17, SPMIP3, AKR1A1, BRK1, CENPT, DEPDC1B, BTBD7, CENPA, CLEC16A, ABI3, CHIT1, ACTG1, CBFA2T3, BAG5, ANKMY2, CCDC6, ALDOA, AP4S1, CHMP3, CMC2, CPSF1, DNAJC4, CEP295,
C6orf136, ADCK5, DGKD, C20orf173, CMAS, C18orf32, APMAP, CABLES2, CRK, CCDC50, CHRM4, ABHD8, CCL25, CERS5, DENND6A, CCDC51, CAMKV, CCDC85B, APIP, BAHCC1, CHERP, CD2AP, TRIR, DHX37, ARMC7,
BLOC1S4, BAZ1B, CDKAL1, CCNE2, EDRF1, CFAP96, CHP1, DCBLD1, ALDH4A1, DUSP12, ATP13A3, ARHGEF25, DHX57, CFDP1, CMPK1, DHX29, ALG9, ARSA, MYG1, FSAF1, CEP57, CLDN14, ABHD4, CHRNA3, BAG4,
C19orf53, DAND5, CBX3, BTG1, CDKN2A, CLASP2, ARMC1, ATP5MG, DDB2, CTNNAL1, DHX8, ARPC5L, COG3, CD300LF, C1orf74, APEX1, ACAT2, AQP9, CSNK2A1, NOCT, CEP164, ATAT1, CHFR, NDUFAF8, CRIP1,
ARHGEF39, CBLN3, CLDN6, NKAPD1, C1orf174, DRAP1, CDC25B, CDKN3, AGMO, COG4, ARL4A, BRCA1, DEMA1, NCBP3, BNIP3L, CLK1, CBLL1, CCDC93, CYBC1, ATL3, ARFRP1, ATRN, C9orf72, CFAP119, DDX10,
ALDH3A2, CNOT10, BRD8, CORO1A, C1D, AKAP10, DHX16, AGPAT4, BCAS2, CTNNBL1, DHX30, ALKBH5, DNAJC2, ALDH6A1, DKC1, CDC14B, CEP85, CCNY, ZSWIM9, COPS7A, AGTR1, DMAC2, EEF2K, ASCC1, CAD,
CDK5, CEBPG, CSK, CORO1B, COA6, ATP5MC1, B3GNT2, E2F4, CDC27, ALOX5AP, ABHD14A, C19orf25, ABHD5, AREL1, CYP4F2, BAZ2A, CCDC61, C16orf86, CD24, ABCD4, CBY1, CYP51A1, C12orf56, ALPK3, CALM3,
DNALI1, COPS7B, BBOF1, ATR, COPZ1, ARHGEF33, ATG7, DEPDC7, CHTOP, CINP, ARL6IP4, CPQ, AP1AR, HROB, COMMD9, CHMP4B, ECD, CRELD2, DCUN1D5, ASPM, CEP19, CDC73, CTDSPL2, AVPI1, DTX2,
ATP6V0A1, CRYL1, BTBD9, CIART, CIRBP, ANKRD9, CENPP, BCL2, ATXN7L3, ADARB1, EHMT1, CTBP2, CDKN1C, DNAJA2, CCDC17, C12orf43, CTSD, CC2D1B, AURKA, E2F1, AP1G1, DNAJC18, YJU2B, CANT1, BRMS1,
ATPAF1, ARL6IP6, BCAT2, CYTH3, ASL, ASB6, CEP104, DYNC1I2, ALDH1A1, BAK1, BAG2, DLST, COX16, ANKZF1, CCDC43, ACAP1, CKAP2L, CORO7, ABL2, CPOX, CNBP, HAPSTR1, CYB5R1, ATG4B, DNAJC13,
BCAP29, CDIPT, C1orf162, CEP76, ADSS1, ZNG1A, APOOL, ACAD8, CSNK2B, CWC22, DUSP7, CRIPT, CD164, COQ2, BTBD10, APOBEC1, DHCR24, CNTROB, DHRS7B, CCNL1, ABHD17A, DHRS11, ARF6, DHX35, C6orf62,
CABIN1, REX1BD, CD151, CIAO1, ALDH7A1, CPNE1, AARS1, COPG1, C8orf76, ANG, ATP1A1, CPT2, CCDC57, BTBD19, AHCY, CLCN6, EFEMP2, COG1, AVL9, CRYZ, DUSP16, COX7B, CACUL1, ASXL2, C8orf82,
EDC4, APH1B, C1GALT1, CNOT2, DACT3, C21orf91, ARFGAP3, DMKN, DPP7, ABI2, ARHGAP25, BIN3, MIA2, CFAP57, CCM2, PRMT2IP, DDX54, C17orf75, BIRC5, DFFA, ADAM17, ATP6V1G1, ACOT6, ABCB8, ANXA2,
CSDE1, CTBS, INAVA, ERG28, ABCE1, C5orf15, ANGPTL4, DAXX, ALG11, DDX20, DUS4L, B4GALT7, HDHD5, ANAPC1, BCL2L13, BEND3, DCAF5, COX6B1, ANKRD37, COQ6, EDC3, APTX, AKT1S1, DPY19L4, BAP1,
AP4E1, CHM, EGLN2, AP2S1, AMN1, AP4M1, ASB15, DEF6, AIM2, ARPC1A, CRTAP, CROT, BET1, CDCA5, ABHD15, CREG1, INTS13, BRF1, CCDC85C, GRK2, BFAR, CSNK1G1, DUSP14, CITED2, B3GNT3,
CYB561, CRELD1, ATP1B3, ACY3, ABCA3, FAM174C, ARFIP2, CBX4, CDK6, CHRAC1, CCDC107, AP3D1, DNAJB2, CPTP, C8orf33, DDX47, CRLS1, CHMP7, ADCY7, BATF, CRTC2, CELF1, ARPC3, CCDC14, BHLHE40,
CSPP1, CUL2, AACS, C12orf57, ATF4, ANAPC4, CDKN2C, CENPE, DDX18, ACAA1, CAPRIN1, AGPAT5, VPS35L, BMS1, CDC34, CIZ1, CLCN3, CAPZA2, DDX11, C12orf71, BBIP1, ATIC, DZANK1, ACSL1, ARIH2,
CLTA, CSGALNACT2, ATP6V1F, DEPDC1, C17orf58, ADAR, C15orf40, ARHGAP12, DDIAS, ACTR3, CLDN19, DPM1, DCTN6, AP4B1, C12orf60, BRWD1, CTDSP2, RAB5IF, E2F2, DNAJC14, ATP6V0D1, CCDC15, ARMCX5, CCNA2, CENPO,
COPS8, AKR1E2, ANAPC13, CFP, CGGBP1, DHRS4, MICOS13, C5orf34, ADCY6, DDT, DDX5, CTDSPL, CCNE1, CCDC62, WDCP, ALG3, AP3M2, AHCYL1, CENPF, CEP120, AIRIM, CLCN5, CSE1L, CHEK1, ADAT3,
CCDC181, DCUN1D2, CEP55, CD81, COA7, ACAT1, CPSF2, CAPZB, ARL16, BCCIP, CLCC1, CWF19L2, BLOC1S1, CBX8, DDHD2, C8orf58, TEDC2, DHPS, CYB5R3, ACP2, ARID4A, CNPY4, CMTM3, ATP5MC3, BIRC6,
CALR3, CTNNB1, AQR, COX8A, SAMTOR, DGAT1, EBNA1BP2, B2M, ABCB10, DNAJA1, COPS3, ACOX3, EHBP1, DEDD, COX10, DNAJC12, EED, ADNP, DGAT2, CNPY3, ATP11C, SHFL, DCAF17, POLR1G, ATMIN,
CHD6, CASC3, ARMCX2, ABCG1, ANP32B, CCDC78, CCDC34, CDC42SE1, C11orf68, CCT4, ADISSP, ACOT7, CD47, BBS4, TMEM121B, BCL9, APLF, AHCYL2, ATP1B2, QTGAL, APOBEC3B, ARHGEF1, ARL8B, DENND5A, ACP6,
EEF2, BAG3, ATG9A, CDPF1, APOB, DCAF12, ACSS2, CITED4, C11orf58, C1orf50, CDKN2AIP, ATG2A, BCL2A1, PRXL2C, ATG16L2, CKAP2, DPP9, EGR1, BPGM, WASHC3, ECM1, COPB2, CCT6B, DDX41, CDC42EP3,
CENPC, DDOST, CALU, ARMC5, E2F6, CHST15, AP1M2, ACADM, CDC20, ARPP19, BLMH, CDC7, AKIRIN2, CARS1, BGLAP, ANTXR2, C8G, CLDN12, DCK, ATXN7, DNAJC27, CPAP, CCDC66, BSG, STEEP1,
SLF1, CRYZL1, BAZ1A, CDCA4, CLEC2D, CEP83, ALG14, CNOT11, AVEN, CWC25, ALAS1, DMTF1, MTNAP1, EFHD2, ARMC10, ASCC3, CHAC2, TEDC1, ABL1, CDCA2, DNAJC1, DNA2, DIS3, ATG101, CTNNA3,
CFLAR, CPSF4, DPY19L1, CHCHD3, DPP8, CD248, KYAT1, ARL6IP5, ANKFY1, AHSA2P, BORA, CAT, ARHGDIA, EHMT2, ANKRD23, CBFA2T2, DBP, BACC1, ALDH1L2, DLGAP5, ATP8B2, DECR2, ASF1B, ACAA2, BCS1L,
TRMO, IFT38, BIVM, CENPV, EFCAB7, B3GNT1, ATXN2, AGO2, CDNF, EEF1E1, SPACA9, LTAP1, ANKRD40, C16orf54, ANKRD49, CYB561D2, CHST11, ATP2A3, BRD4, DNAJB11, CCDC127, ATP2C1, ARHGAP9, COA3, ASB1,
BORCS7, EDEM3, CFL2, COMTD1, CTBP1, COX18, VPS50, MAIP1, ACER3, ADAM9, ARHGAP18, ARHGAP35, CTU2, DGCR8, BIRC3, ATP5MJ, CD1D, DES, C1orf35, ATP6V1G2, ABI1, ATP6AP2, ATP7A, CHMP5, DPP3,
ADK, DAGLB, ANAPC11, ATAD1, ATRIP, COG6, AQP1, DNAJA4, CRYAA, CYB5D1, DDX25, BCLAF3, PIERCE2, ACP3, DHRS3, EEFSEC, ARCN1, CDK12, CHRNB1, DEDD2, ANXA7, ABCB4, CACNB1, CDADC1, DGKQ,
CCNJ, DSTN, CNNM4, CYP27A1, DUSP18, CLPP, KAT14, ATP5PF, C4orf33, DRG2, AASDHPPT, ACP1, EDA, CLCN4, ATXN10, CYP4F3, CRYBA4, DNM1L, DNAJC10, CREBRF, DNMT1, ARL5B, DVL2, CRLF3, DPH7,
CUL3, CAMKMT, BABAM1, EAF2, EFTUD2, CARF, CCT2, CTU1, ACSF2, DCAF6, DR1, AFMID, CHD9, DGUOK, C1orf54, ARGLU1, EBAG9, EFR3B, COX19, ACY1, APOA1, BRI3BP, KICS2, ANKRD13C, ECSIT,
CDC42EP2, COX7A2L, DYNLT3, ALG5, DBR1, RIOX1, BNIP2, DERA, CYREN, DDX21, EGR2, ARHGAP1, ARNT, CRB3, APLP2, DCTN1, DALRD3, ARPC4, DBF4, DPH1, BARD1, AEN, AHCTF1, AASDH, CNOT1,
MAPDA, AARSD1, DLEU2, CDR2, ANKRD27, ATG13, CEP68, CCNYL1, COX7A2, CYBA, DCAF15, AHSA1, DTD1, CBS, DNAAF5, CDK5RAP1, CUL5, CPEB2, DCTN3, CYP20A1, BTF3L4, DCLRE1B, COG5, CORO1C, C2orf76,
CYB561A3, CBX6, DDX6, CNOT6, CEBPA, ACTR10, BCL2L12, DLX1, PGGHG, ANKRD13A, COA8, BTBD1, COG8, ABCD1, CASP9, XTBD1, DIAPH3, CDK13, ALKBH2, AP3M1, CSNK1G2, ANLN, DPM2, CCAR1, CYB5A,
E4F1, DNAJB6, COX6A1, DENND4A, TASL, CTSC, CCNO, CPT1A, CCDC74A, CTSE, ATF6, BRCA2, AP2A2, CTNND1, AP1M1, CCNK, CSTF2, DCTPP1, B3GALT4, CENPM, CLPX, CAPG, DCXR, ATP5IF1, ACOT13,
DENND1B, BRIX1, CLN8, DNAAF2, BOD1L1, BPNT1, ATG9B, ANKLE2, AZI2, ARL5C, ATF3, DCUN1D1, COQ3, ASB17, CGNL1, METTL26, CA12, ATXN7L2, CDCA7, CLIC4, ATAD2B, EEF1A1, CYTH1, ATP7B, CENPL,
AS3MT, CAB39L, ATP9B, COMMD1, AP2A1, ALG8, AFF3, DCLRE1C, BLOC1S2, COTL1, FIRRM, AGA, CSTF3, C11orf24, AK8, C16orf90, ALOXE3, ARPC2, AAMP, DPM3, ACADSB, ADPGK, VPS26C, CXCR4, DTWD2,
BPI, DAP, ATF2, BID, CHTF8, ABCD3, CDC42EP4, ABCC1, ATE1, ATP5MC2, HIKESHI, DCPS, COLGALT1, CENPI, CAMLG, APOBR, CHST12, AAR2, CHUK, CCDC47, CAPRIN2, DNTTIP2, AAMDC, DARS2, ATP5MF,
BOLA1, CTPS2, CHURC1, COIL, CDIP1, DPH2, ATG5, BICD1, CISH, EHD1, ATP6V0C, CNIH4, UQCC6, AOX1, EFNB1, DUSP10, ARID1A, DNASE2, CAPN7, ABHD17C, CCDC77, ATP5PO, CYTH2, C4orf46, RMP64,
AGAP3, C2CD2L, DOCK11, ANGPT1, DAP3, ANKRD16, ATXN2L, DARS1, ATP6V1C1, TLE5, ARHGAP11A, CDK16, CMC1, CNP, CCNT1, CARS2, COQ8B, CCDC138, ANAPC2, DPP4, ACTL6A, CPD, CDC42SE2, ADAM10, ANKRD2,
BCKDHA, ASRGL1, BAX, BIN2, COX14, CLK2, ANKRD28, DNMT3B, CEP89, CHCHD7, BUB3, ARHGEF40, ALKBH1, CDK4, SPINDOC, CTPS1, BBX, BCL11A, BLOC1S3, AMER1, ADCK1, B3GALT6, ADSL, DNAJB1, CUL1,
CCDC9B, DCP1B, AMPD3, CCDC142, EEF1B2, SHLD1, CCDC88B, DHRS1, BPTF, C5orf52, CAPN1, ATP5F1A, CUX1, DDX50, DUT, DOT1L, CSNK1D, BRAP, CCNL2, ATG12, CEACAM19, ARF3, CAMKK2, CSRP1, ALKBH7,
CPLANE1, CKS2, CIB1, COQ8A, CISD1, ANAPC10, DPYSL2, CLEC12A, CPNE2, DNAH1, DPEP2, DDX17, AMPD2, AKNA, ASPH, BUD31, CDC37, CDK1, CEACAM1, COASY, CTDNEP1, EEF2KMT, CENPW, AARS2, AFF4,
CASS4, CLPTM1, CUTC, CAPN10, BTF3, CRTC3, CFAP36, AKR7A2, AMD1P2, AMDHD2, COQ10A, CPEB4, ANKRD12, C2CD3, ATP6V1D, AP1S1, CCDC174, DENND4C, COX5B, ACO1, B4GALT3, DSEL, C2orf42, ABCB7, ODAD3,
ABCC5, KNL1, CD320, ARPC5, ATP5PD, DDX1, CDK7, CNOT3, TIMM29, CNNM2, EI24, AMMECR1, DDX3Y, CAPNS1, CHD1L, CDCA7L, CST3, BRDT, BRF2, BACH1, CD46, PJVK, BANF1, ACHE, DPF2,
DOCK10, CENATAC, AMBRA1, DTYMK, ARAF, INTS15, ALG10B, SELENOH, CDC123, AFTPH, COX17, DDX24, ATF7, CERT1, C22orf23, C14orf119, CREB1, BTBD2, CYB5B, DRC8, UTP25, CSF2RB, CDCA8, C7orf25, ACTR1B,
CCT8, CLDN25, ECE1, COMMD2, AMMECR1L, CDIN1, APBA3, DNAJC11, CEP95, DLD, DDHD1, CCDC167, CLNS1A, ARFGEF2, EDEM2, VSIR, HDIP1, CPSF6, C3orf38, CCNB1, CERS4, EAF1, DNAAF1, DROSHA, ACER2,
DSCR8, BCDIN3D, ARID4B, CCZ1, AURKAIP1, ATPAF2, DIP2B, BLCAP, DTX3, CCAR2, ASTE1, DESI2, DCP1A, ATOX1, ACYP2, DTL, CISD2, CDKL5, ARMC9, BRAT1, ACCS, CHAC1, EBP, ATP8A1, ANKRD13B,
CUEDC2, CTTN, CDS2, ALPK1, DCAF4, COG2, ANAPC15, BECN1, ATP2A2, CDC16, DNAAF19, CABYR, CLIC1, ACSL5, ALG13, INTS6L, C11orf91, ADORA2B, DPY19L3, ATP6V1B2, CRCP, ARL15, DDX59, CA9, BOLA2,
ATP6V1A, COG7, ABCF1, MISO1, AP3S1, CHMP1A, CEP70, FAAP24, COQ7, BRWD3, ARHGAP19, BAD, ECE2, ABCF2, ACTR2, CLSPN, DDR1, DENND4B, DYRK3, CHPF, COX6C, BTG2, BEX4, CCDC157, CDC5L,
CASP8AP2, PAXX, CCND2, DIP2A, CDC40, CKLF, CTF1, EMSY, DUSP19, C19orf12, CD37, ASAP1, FMC1, CRISP2, DUSP1, ARL8A, CLCN7, DHX34, C2orf81, C1orf52, DCUN1D3, CCT5, AKAP1, EFCAB8, CEP15,
CACFD1, ATP6AP1, ANAPC16, BTK, CDC37L1, CASP7, CCDC9, AKAP8, MTRFR, CCDC137, CENPK, DUSP23, DIS3L, CUL7, CACTIN, HPF1, RIMOC1, ADAMTSL5, CAAP1, ZFTRAF1, B9D2, DVL3, DUSP3, CBL, CREBL2,
DNAJC16, FERRY3, COPS4, BBS5, ANKRD52, DUSP2, CLBA1, CD226, ABHD16A, CCNB2, CAMTA1, ANKRD42, MRNIP, ANKIB1, CERS2, BTBD18, CCT3, CCND3, CTCF, DIS3L2, CPPED1, ATP5ME, BRD3, ATAD2, CEP192,
DHX33, CEP350, CEBPZ, C1QBP, CHCHD4, CASKIN2, C2orf69, ATRNL1, CAPZA1, CYC1, CEP290, ASNSD1, BLM, CTSA, API5, BSDC1, DAZAP2, C18orf54, VMA22, C20orf96, CNNM3, ACAD11, EDF1, CLTC, ANGPTL6,
CBX5, CLASRP, BOP1, CCNT2, DHX15, DGCR2, ANKRD54, CSPG4, CTDSP1, CDAN1, AKR1B1, CTH, PIERCE1, CCNDBP1, ABHD1, DIMT1, FAAP20, ART4, CCNG2, ATG16L1, DNAJC7, CHCHD10, COPS5, CDCA3, ACLY,
ARL14EP, BUD13, CASK, B4GALNT1, CD2BP2, DMAC2L, CECR2, ANO8, ATP13A1, CHKB, AMFR, CREB3, ALKBH6, CENPB, DHCR7, CHMP2B, ACBD6, ASNS, ASB3, CDK5RAP2, CNN2, CSTB, ADRM1, ARV1, DDX39B,
CDK9, CFAP418, AGGF1, CACYBP, TWNK, CCDC159, CR1L, ASH2L, BNIP3, CETN3, CLCN2, DNAJC24, CLIP1, CCDC124, ALG1, CTC1, CERK, ABHD18, ARHGAP27, DCAF7, LRMDA, CFL1, ARMC6, ARRB1, DPH6,
CYSLTR1, ALDH18A1, COA5, ATM, ARF5, C5orf22, GON7, CALR, DNAJC3, BRPF1, BCLAF1, DCLRE1A, CRKL, ALG12, ARID5A, ABCF3, ACOT8, CTR9, AMIGO3, CCDC117, C2CD2, BLVRA, ACD, CEP152, BRIP1,
ARL3, DHX38, CHCHD5, BRD2, ACADS, DEXI, C2orf68, ACYP1, CIT, ANKRD33B, COMT, CTSB, ATP10D, ANKRD26, AMD1, ATP5F1B, COMMD4, DCP2, DOK2, ECH1, CCDC97, ARRB2, CHPF2, DBT, ADO,
CYFIP1, DNAJA3, COQ4, CLPTM1L, CFAP298, DIPK2A, C9orf78, DNAJC21, ATG4D, ATG4A, AUH, CSRNP2, EDEM1, CAGE1, DLEC1, DENR, DNAJC9, CATSPERD, BCAP31, COMMD10, DNAJC30, SPMIP4, BICD2, CNOT4, DGKZ,
ADNP2, AGK, ARL4D, COMMD8, ATRAID, CASD1, TSLIG2, AKT1, ANKRD35, GPAT4, AP1G2, COX4I1, APPL2, CALM2, AK2, AMZ2, COA4, CHAF1B, ATF1, INTS11, CCDC146, APBB1IP, C6orf120, BCAS3, BOD1,
PHAF1, CA1, CEPT1, ACBD3, CSTF1, DUS3L, ACO2, AKR1B10, CD55, DCAF11, BNIP1, CARM1, DYNLRB1, DYNC1H1, BMP2K, ANKHD1, BMP1, DDX43, AAGAB, BTRC, ANKRD11, BAG6, AKAP8L, CMTM6, ATP6V1E1,
APH1A, ARF4, CBLB, EGR3, ATP2B4, CYCS, ARL6IP1, BCL7A, EBPL, AGPAT1, CCDC88C, YJU2, ACAP3, CHORDC1, CWC27, BLOC1S6, ACSL4, DNAJB9, BAHD1, DSN1, CUL4A, CSF2RBP1, ASF1A, BNIP5, EEF1G,
DANCR, C18ORF21, C6orf89, DNAJC8, CERCAM, MTRES1, DPH3, C1orf53, BLVRB, CHCHD2, CELA1, CCDC32, CTDP1, ACTR1A, ATP5F1D, CCNI, DHODH, ACBD4, DMAP1, CDKN1B, ACTR5, DDX55, CEP250, CCT7, CEP78,
AP5B1, DDI2, DDX51, CEP44, BCL2L11, BZW1, D2HGDH, BRD9, CMTR1, DPCD, BMPR2, CCDC40, CNIH1, AFG3L1P, CCDC71L, COPE, ARID3A, DDX52, EHHADH, ARRDC1, AATF, DDX19A, CLEC4A, ACTMAP, COMMD6,
BLOC1S5, ADIPOR1, COX6B2, ATXN7L3B, ACSL3, COPS2, SPRING1, CETN2, APAF1, ARL2, ASPSCR1, CDK19, CDK5RAP3, ATP5PB, CXXC1, DCAF10, DGKA, CEBPD, CDC45, NAXD, COL12A1, KYAT3, ANXA5, DENND1C, ACVR1B,
CLUH, CD44, C1orf159, ATP5F1C, CPSF3, DDB1, DCAF8, ADGRG5, CDK2, DDX3X, C5orf24, ARF1, CCIN, AFG3L2, BTBD8, CLK4, EAPP, ATF7IP, DMXL2, C5AR2, DAPK2, COX7C, E2F8, CGRRF1, AKT2,
CWF19L1, CST7, CASP8, EHBP1L1, ASS1, DAG1, ABHD13, AMOTL1, CAMK1D, CCDC28A, DMWD, EHD4, AGFG1, ARHGEF9, CANX, ABCB6, BTG3, GOLM2, CCDC88A, CNOT6L, ACTRT3, EHD3, ODR4, CEBPB, AKIRIN1,
APEH, AGBL5, ALAD, ACOT2, BLZF1, DERL3, CD200R1, DUSP11, ALDH2, ABCG4, CDH24, ATP6V0E1, COMMD3, ADPRH, ABHD2, CNPPD1, CCDC25, ASAH1, GET3, DNAAF4, UTP4, ACTN3, DYNLL1, DAPP1, BBS2,
COPS6, E2F7, ADM2, ABCA7, AURKB, CFAP68, DPH5, C19orf44, APEX2, AGL, CAMSAP2, SGF29, ASXL1, CCNF, CAP1, COX20, CCNC, AP1S3, CALHM2, CACNA1F, CDK10, KASH5, BABAM2, CZIB, CTNNA1,
DLG1, CHAMP1, SPOUT1, CREBBP, RTRAF, CCPG1, FAAP100, COX11, CDC42, ANKRD39, ADI1, BANP, CDK17, C17orf100, DNAJB12, C10orf62, ACTR6, DPF3, COMMD7, CHTF18, CNOT8, DAAM1, AKAP9, ATP6V1H, DDX42,
RADX, AAAS, ANXA11, BRD7, CARHSP1, C1GALT1C1, ARSG, FAM241A, DUS1L, DLAT, CD84, TMEM250, CIC, DZIP3, ATP8B3, ATG14, CCDC22, ADD1, ABHD14B, AFF1, ARK2N, COQ10B, DEPTOR, DUSP28, CCDC73,
BTAF1, CBX1, BOLA3, ACBD5, CA6, CYTH4, DCPH1, DDIT3, AP1S2, DHX58, DNAI7, TRAPPC14, ARHGAP33, COQ9, COQ5, DNAJC17, ANAPC5, DYNC1LI1, AAK1, ALDH9A1, ANKRD24, CNTD1, AIP, CLN6, CFHR1,
DGKE, UQCC4, DBNL, CYSRT1, AZIN1, ATG2B, CCDC134, DOLK, CCDC171, CDK11B, CENPN, ABCC4, EGLN3, CFAP20, CLHC1, BCL7C, AUP1, ACTR8, DCTN2, CLSTN3, ARHGAP4, COPA, BAIAP2, ACBD7, CAPN2,
CARNMT1, DNAL4, CRADD, CDC23, ZFTA, C19orf38, CASP3, DNMT3L, CDK2AP2, BRPF3, CHMP1B, CD82, ILRUN, ARMC8, NAXE, ATAD5, ATP6V0A2, ATL2, CMTM7, DCTN5, CHCHD1, CRAT, ARFGAP2, ACTB, DTX3L,
CCRL2, CDC25C, MIX23, CEP97, DDN, ARIH1, DUS2, DDX31, CA2, DYNLT1, CDV3, CCDC18, CPSF7, DNAJC19, DCAF13, BCL10, ABRACL, ATF5, AKAP13, ANGEL1, CDC42BPA, CENPQ, CCP110, DNASE1L1, CCHCR1,
CIAPIN1, CENPS, CALM1, CFAP97D1, ABHD12, CRY2, ARID2, AXIN1, ARFGAP1, ACTN1, RUSF1, CCDC120, DDRGK1, DFFB, ABCA17P, ADGRG7, CCDC12, CHKA, DDX28, CCDC71, APOO, DRG1, AGFG2, ATP11B, ALDH16A1,
CSRP2, ACAP2, CLASP1, DDX46, DLG4, CBR4, BRCC3, CREBZF, ARFGEF1, DDX39A, AP3B1, DCTN4, ADPRS, CWC15, DOLPP1, CHEK2, CLK3, DIABLO, COMMD5, ARSK, DMXL1, CCDC86, CLN3, ACSF3, ADA,
EFCAB11, DOCK9, DBI, CHAF1A, CDKL3, DSCC1, BAAT, DDX49, CCSER2, DHX36, CLYBL, CKS1B, ARHGAP21, DIDO1, ATAD3A, CHD1, B4GALT1, CYB5D2, C5orf63, DXO, DYRK1A, BMPR1A, ARRDC3, ANKRD10, ATXN7L1,
CNBD2, CUTA, ECI1, CARD19, CYP4B1, DEK, ADH5, DNAAF9, ABHD11, CFAP70, CHID1, ANKLE1, BKGD, CLP1, DDIT4, EARS2, DNPH1, CSNK1A1, ALG2, CDKN2B, NOPCHAP1, CNEP1R1, CEP57L1, ADAT2, DCHS1,
CNPY2, COX15, ADAMTS3, CDT1, E2F3, DENND6B, CDC6, MACIR, ASCC2, CRAMP1, C10orf88, AIMP2, ACOT9, B3GALNT2, DEPDC5, ARHGAP26, CNST, DAD1, AP3S2, ADCK2, BUB1B, BBS12, DDX56, DET1, CYP2U1,
C6orf47, BZW2, COX5A, CDC25A, CS, CRLF2, CIPC, ACAD10, C15orf61, C9orf43, ARHGDIB, C9orf85, ARHGEF12, EEF1D, IFTAP, EFCAB14, DOCK2, DERL1, CTNS, CCDC28B, AGO1, ARHGAP30, DOHH, CUL4B, AIFM1,
DICER1, DPAGT1, DTWD1, ATXN3, DOK3, TMEM268, CDC14A, CATSPER2, BUB1, AVIL, BYSL, AP2B1, AP5Z1, BTD, ACOX1, CLINT1, AP5M1, ADPRM, ABCA2, CAB39, CRIP2, DNAJC5, ASIC4, ARAP3, ACAD9,
ATF6B, ATP13A2, ABCA1, CAMTA2, ATG3, BET1L, DDX27, DUSP13B, ATG4C, BBS9, C1RL, AIMP1, DNPEP, CDKL4, CSNK1G3, DTD2, DESI1, ALYREF, RMC1, ANP32E, ECT2, ATRX, DUSP5, DNAJB4, CENPU,
BCL7B, APPBP2, ACSS1, CNR2, CD48, ADAT1, DRAM2, ACIN1, DEF8, CXorf38, ARRDC2, CTSL, BAG1, ANAPC7
